# Short stature-advanced bone age-early-onset osteoarthritis syndrome

Organism: Homo sapiens
Source: Orphanet rare diseases and associated genes

A rare, primary bone dysplasia characterized by proportional short stature, early cessation of bone growth, accelerated skeletal maturation, variable presence of early-onset osteoarthritis and osteochondritis dissecans, and normal endocrine evaluation. The variable dysmorphic features include mild to relative macrocephaly, frontal bossing, midfacial hypoplasia, flat nasal bridge, brachydactyly, broad thumbs, and lordosis.

Associated genes (1):
- ACAN (aggrecan): disease-causing germline mutation(s) (loss of function), PMID:24762113

Identifier: ORPHA:435804
Parent terms: is a Primary bone dysplasia; is a Proteoglycan-related bone disorder
